CTDSP1 (Homo sapiens): relations recorded in MSigDB transcription factor motif sets

CTDSP1 has its expression controlled by E2F1; E4F1; FOXA1; GABPA; GABPB2; GTF3A; HLF; LEF1; PAX4; PPARA; RB1; REL; RELA; SP1; SP3; SRF; TFAP4; TFDP1; VDR; YY1; ZIC3.